microRNA set: NONMMUG008343
Species: Mus musculus
Database: miEAA, NPInter precursor

microRNAs (1):
- mmu-mir-34a
